GO term: ribose-5-phosphate isomerase activity
Species: Dictyostelium discoideum
Database: Gene Ontology annotations
Description: Catalysis of the reaction: aldehydo-D-ribose 5-phosphate = D-ribulose 5-phosphate.
Identifier: GO:0004751
Synonyms: 5-phosphoribose isomerase activity; D-ribose 5-phosphate isomerase activity; D-ribose-5-phosphate aldose-ketose-isomerase activity; D-ribose-5-phosphate ketol-isomerase activity; pentose phosphate isomerase (PPI); phosphopentoseisomerase activity
Parent terms: is a intramolecular oxidoreductase activity, interconverting aldoses and ketoses
Aspect: molecular function
Evidence codes: IBA biological aspect of ancestor; IEA electronic annotation

Genes annotated directly (1):
- rpiA (ribose-5-phosphate isomerase): enables, IEA; IBA
